GO term: serotonin-gated monoatomic cation channel activity
Species: Rattus norvegicus
Database: Gene Ontology annotations
Description: Enables the transmembrane transfer of a cation by a channel that opens when serotonin has been bound by the channel complex or one of its constituent parts.
Identifier: GO:0022850
Synonyms: serotonin-activated cation-selective channel activity; serotonin-gated monoatomic cation-selective channel activity
Parent terms: is a transmitter-gated monoatomic ion channel activity; is a ligand-gated monoatomic cation channel activity; is a serotonin receptor activity
Aspect: molecular function
Evidence codes: IBA biological aspect of ancestor; IDA direct assay; IEA electronic annotation; ISO sequence orthology

Genes annotated directly (2):
- Htr3a (5-hydroxytryptamine receptor 3A): enables, IDA PMID:12196560; IBA; ISO
- Htr3b (5-hydroxytryptamine receptor 3B): enables, IDA PMID:10854267; IBA; IEA; ISO
